ZNF445 (zinc finger protein 445)
Homo sapiens, ChEA3 tissue library, all tissues

Content: genes co-expressed with the factor in samples of this tissue

Co-expressed genes (300):
PEX26, WDPCP, SLC35E3, KPNA5, C15orf40, FAM241A, L2HGDH, OPHN1, RPS6KA5, RPAP2, WTIP, ABCC9, CYSLTR1, TBC1D8B, CDKL5, ZNF793, CCDC122, ADAMTSL3, ZBTB8A, ATXN3, KIAA1328, OPA3, INTU, MPV17L, MIPOL1,
SHISA9, FRK, HELB, MCF2L2, ORC4, ZNF506, NOPCHAP1, TMEM212, CLN5, NEDD4, HNRNPA1P54, GATD1, RP11-307A17.2, HERC2P8, CCDC125, FAM221A, PCDHA4, ZNF556, HERC2P5, ZC3H11D, ARMC10, ACOT11, TMEM45A, SULT1B1, ZNF26,
CHST12, ZBTB8B, AGO3, C4orf36, TMEM192, TTC7B, CFLAR, CYB5R5, FAM228B, CSPG4P12, ASB3, AP1M1, CA5A, ZNF891, C2CD3, MAPKAPK5, ZNF471, TSLIG3C, PCSK7, BCAS4, GEMIN6, RP11-153I24.5, SFT2D2, BLOC1S6, KLHL33,
METTL21A, USP8, TOGARAM2, MTRFR, FTO, ODF2L, MORC4, IHO1, ORAI2, POLR2J3, MGAT4C, SPINK9, SLC9A4, ZBTB25, EBPL, HLA-DQA1, ASTN2, TRIM72, ZNF554, COL28A1, C5AR2, SLC25A16, ZNF70, TMEM182, CFAP69,
OLA1P3, RP11-10O17.1, TCEANC2, ZNF431, AL023806.1, LRCH3, ACBD7, RP11-331G2.6, CFAP54, ZKSCAN3, AP4S1, SAG, SMAD2, RASEF, RP5-1000K24.2, AACS, MYLK3, TCAF2, PDE12, ERVW-1, LRRC57, HOOK3, GNRHR2, ZNF587, INO80C,
ZNF8, SBF2, FSIP2, HTN1, TIGD1, ASPA, SCAND2P, METTL2B, ZNF670-ZNF695, ATP9B, KYNU, GSTO2, B4GALNT2, KCNE4, RAD51D, SPIRE2, SCIMP, RASGRP3, ATP10B, ARL10, ZNF37A, GABPB2, GPR137C, REXO1L1P, RP11-124L9.2,
HINFP, FAM110D, ANKLE2, XRCC2, ZNF37BP, ZNF713, STMND1, TCF23, RNF115, CNKSR3, PKD1L2, CCDC30, REL, C2orf81, C2orf92, GTF2IRD2, TRIM73, SPATA6L, CFAP97D1, FBXO15, CRYBB2P1, HEMK1, ADAM32, ZNF264, ABCA9,
ZNF788P, ZNF785, ZNF716, CCDC169, CYP27C1, YIPF4, OR7E94P, XKR4, GK5, SRD5A1, KCNJ15, ZNF814, FBXL20, MPLKIP, LY6G5C, ARHGAP28, ZNF519, ZNF383, ZNF382, RBM28, RP1-59B16.1, ST3GAL2, TMEM213, ZSCAN30, SLC27A5,
MANSC1, MBD5, ZNF791, TPTEP1, TCTN1, SCLY, CACNA1A, EGFL8, ZNF621, ZNF280D, ZNF774, NPFFR1, RILPL1, LINC02898, LHFPL5, EFCAB11, HCAR1, ZNF283, PDE6A, XKR9, NMNAT1, AP005901.1, SPACA6, SLC16A7, GOSR1,
RP11-10G12.2, ORC6, ZDHHC24, MORN3, KCNV1, CMB9-22P13.1, OLA1P2, CCDC127, SPRYD4, DISP2, KLRD1, STARD9, XPNPEP3, PDP2, SPC25, MGC2752, PSPN, ZNF850, USHBP1, KCNMB1, NOL9, CATSPERG, LRIG2, FGF13, TAF8,
RP11-286N22.8, GTF2IP7, ZNF320, APOL4, RP11-536C10.3, OPRD1, ADAMTS4, CMC2, CLN3, SFXN2, PPP5D1P, SPTLC3, FUT2, CCDC144A, MYORG, EFCAB12, C12orf60, SZT2, COX20P1, RP11-455G16.1, RPP14, GPALPP1, AP002962.1, CHRNA7, SEC14L6,
PEAK1, ADGRD2, ZNF347, DRC8, FAM227A, SLFN12L, CYB5R4, PGBD4, ZNF665, TLCD2, DMAC2L, P2RX5-TAX1BP3, RP11-153M7.3, RP11-484L7.2, NDUFV3, CCNB3P1, KIR3DX1, PCSK5, FLRT2, ARID1B, ALG11, IRGQ, TEX9, FBXO48, ZNF527
